lncRNA catabolic process
Xenopus tropicalis, Gene Ontology annotations

The chemical reactions and pathways resulting in the breakdown of lncRNAs, non-coding RNAs over 200 nucleotides in length.

Identifier: GO:0110064
Synonyms: lncRNA breakdown; lncRNA catabolism; lncRNA degradation
Parent terms: is a RNA catabolic process
Aspect: biological process
Evidence codes: IEA electronic annotation; ISS sequence or structural similarity

Genes annotated directly (1):
- wdr82 (WD repeat domain 82): acts upstream of or within, ISS; IEA
